Brachyolmia-amelogenesis imperfecta syndrome ORPHA:2899
Homo sapiens, Enrichr library Orphanet Augmented 2021

Set type: genes associated with a disease
Resource: http://www.orphadata.org/

Genes (101):
ABCA2, ACAP3, AHDC1, ATN1, BCL9L, BTBD2, CAMTA2, CCDC9B, CIC, COL18A1, COL6A1, COL6A2, CRIP2, CRTC1, DLGAP4, DMPK, EBF4, EFEMP2, EPN1, FHIP2B, FLYWCH1, HSF4, HSPG2, IDUA, IL17RC,
INF2, INTS1, LENG8, LRP1, LTBP2, LTBP3, LTBP4, MAN1B1, MAPK8IP3, MGRN1, MIB2, MINK1, MLLT6, MPRIP, MTSS2, MXRA8, NCOR2, NFIC, NFIX, NHERF2, NLGN2, NPAS2, NPDC1, NRBP2, NUMA1,
PACS1, PACS2, PIP5K1C, PITPNM2, PKD1, PLEC, PLEKHG5, PLXNA3, PLXNB3, PNPLA7, PPP1R12C, PRR12, PTPN23, RAB11FIP3, RAB11FIP5, RAI1, RIPOR1, SAMD4B, SCAF1, SCARF2, SELENON, SEMA3B, SGSM2, SH2B1, SIN3B,
SKI, SNED1, SORBS3, SPEG, SSC5D, SYNPO, TAOK2, TBC1D17, TBC1D9B, THBS3, THRA, TLE2, TMEM184B, TNK2, TNRC18, TNS2, TOM1L2, TRIM8, TSC2, ULK1, VASN, ZBTB4, ZBTB47, ZDHHC8, ZNF358,
ZSWIM8
